Gene set: ACCELERATED COGNITIVE DECLINE AFTER CONVERSION TO AD (DIAGNOSIS TRAJECTORY INTERACTION)
Species: Homo sapiens
Database: Enrichr library GWAS Catalog 2025
Set type: genes mapped to variants associated with a trait
Resource: https://www.ebi.ac.uk/gwas

Genes (9):
TOP1 PDS5B LIN28B RAB20 TIAM2 BDH1 ST6GAL1 SPSB1 ADARB2
